Organism: Homo sapiens
Source: Probes & Drugs

Targets (13):
- MAPT (microtubule associated protein tau): biochemical pActivity 5.0
- ADRA1A (adrenoceptor alpha 1A): biochemical pActivity 6.61
- CYP3A4 (cytochrome P450 family 3 subfamily A member 4): biochemical pActivity 4.8
- DRD4 (dopamine receptor D4): biochemical pActivity 10.4; cellular pActivity 8.3
- CYP1A2 (cytochrome P450 family 1 subfamily A member 2): biochemical pActivity 4.9
- HTR1A (5-hydroxytryptamine receptor 1A): biochemical pActivity 6.83
- CHRM1 (cholinergic receptor muscarinic 1): biochemical pActivity 4.95
- DRD2 (dopamine receptor D2): biochemical pActivity 5.72
- PMP22 (peripheral myelin protein 22): biochemical pActivity 4.32
- ADRA1D (adrenoceptor alpha 1D): biochemical pActivity 6.61
- NFO: biochemical pActivity 5.1
- CYP2D6 (cytochrome P450 family 2 subfamily D member 6 (gene/pseudogene)): biochemical pActivity 4.5
- ADRA1B (adrenoceptor alpha 1B): biochemical pActivity 6.61

Compound: PD015323
